# congenital nongoitrous hypothyroidism 8

Organism: Rattus norvegicus
Source: Alliance of Genome Resources disease annotations
Evidence codes: IEA electronic annotation

A congenital hypothyroidism characterized by relatively mild central hypothyroidism that has material basis in heterozygous or hemizygous mutation in the TBL1X gene on chromosome Xp22.3-p22.2.

Associated genes (1):
- Tbl1x (transducin (beta)-like 1 X-linked): implicated via orthology, IEA based on TBL1X (Hsa)

Identifier: DOID:0111837
Synonyms: CHNG8; TBL1X-related condition
Parent terms: is a autosomal dominant disease; is a Congenital Nongoitrous Hypothyroidism
